Organism: Rattus norvegicus
Source: Alliance of Genome Resources disease annotations
Evidence codes: IEA electronic annotation

Associated genes (1):
- Kcna2 (potassium voltage-gated channel subfamily A member 2): implicated via orthology, IEA based on KCNA2 (Hsa)

Disease: developmental and epileptic encephalopathy 32
A developmental and epileptic encephalopathy characterized by seizure onset between 5 and 17 months of age resulting in residual neurologic deficits; in some patients seizures may remit or respond to drug treatment, and that has material basis in heterozygous mutation in the KCNA2 gene on chromosome 1p13.
Identifier: DOID:0080416
Synonyms: DEE32; early infantile epileptic encephalopathy 32; EIEE32; KCNA2-related condition; KCNA2-related disorder
Parent terms: is a early infantile epileptic encephalopathy; is a autosomal dominant disease; is a developmental and epileptic encephalopathy
